Organism: Danio rerio
Source: Gene Ontology annotations
Aspect: cellular component
Evidence codes: IBA biological aspect of ancestor

Genes annotated directly (2):
- uvrag (UV radiation resistance associated gene): part of, IBA
- becn1 (beclin 1, autophagy related): part of, IBA

GO term: phosphatidylinositol 3-kinase complex, class III, type II
A class III phosphatidylinositol 3-kinase complex that is involved in vacuolar protein sorting (VPS) via endosomes. In budding yeast, this complex consists of Vps30p, Vps34p, Vps38 and Vps15p.
Identifier: GO:0034272
Parent terms: is a phosphatidylinositol 3-kinase complex, class III
